# ZNF280B (zinc finger protein 280B)

Organism: Homo sapiens
Source: TransmiR v3, ChIP-seq

Level 1: binding at a predicted promoter (81):
- hsa-mir-8078
- hsa-mir-6728
- hsa-mir-4633
- hsa-mir-7976
- hsa-mir-4520-2
- hsa-mir-26a-1
- hsa-mir-6505
- hsa-mir-4741
- hsa-mir-626
- hsa-mir-5696
- hsa-mir-5704
- hsa-mir-1343
- hsa-mir-7-3
- hsa-mir-4751
- hsa-mir-4795
- hsa-mir-628
- hsa-mir-12115
- hsa-mir-6081
- hsa-mir-4256
- hsa-mir-639
- hsa-mir-197
- hsa-mir-4485
- hsa-mir-3678
- hsa-mir-4757
- hsa-mir-1302-3
- hsa-mir-564
- hsa-mir-3180-4
- hsa-mir-7161
- hsa-mir-6825
- hsa-mir-10396a
- hsa-mir-617
- hsa-mir-3921
- hsa-mir-4660
- hsa-mir-6806
- hsa-mir-12122
- hsa-mir-1296
- hsa-mir-4477a
- hsa-mir-6859-2
- hsa-mir-23b
- hsa-mir-6789
- hsa-mir-3913-1
- hsa-mir-3128
- hsa-mir-486-1
- hsa-mir-21
- hsa-mir-548f-3
- hsa-mir-3648-2
- hsa-mir-4796
- hsa-mir-3163
- hsa-mir-1248
- hsa-mir-10397
- hsa-mir-3184
- hsa-mir-3912
- hsa-mir-1538
- hsa-mir-4441
- hsa-mir-1302-9
- hsa-mir-1227
- hsa-mir-568
- hsa-mir-153-1
- hsa-mir-3133
- hsa-mir-3913-2
- hsa-mir-24-1
- hsa-mir-4793
- hsa-mir-27b
- hsa-mir-4678
- hsa-mir-129-2
- hsa-mir-618
- hsa-mir-340
- hsa-mir-1302-10
- hsa-mir-2467
- hsa-mir-4737
- hsa-mir-4785
- hsa-mir-6835
- hsa-mir-5088
- hsa-mir-6506
- hsa-mir-1271
- hsa-mir-12136
- hsa-mir-548n
- hsa-mir-1289-1
- hsa-mir-670
- hsa-mir-4716
- hsa-mir-4440

Level 2: binding at a promoter supported by high-throughput data (141):
hsa-mir-103a-2, hsa-mir-1236, hsa-mir-1253, hsa-mir-1278, hsa-mir-1285-1, hsa-mir-1291, hsa-mir-1292, hsa-mir-1307, hsa-mir-1322, hsa-mir-146a, hsa-mir-1539, hsa-mir-2116, hsa-mir-2277, hsa-mir-2278, hsa-mir-2909, hsa-mir-30b, hsa-mir-30c-1, hsa-mir-30d, hsa-mir-30e, hsa-mir-3115, hsa-mir-3121, hsa-mir-3136, hsa-mir-3140, hsa-mir-3142, hsa-mir-3146,
hsa-mir-3150a, hsa-mir-3153, hsa-mir-3157, hsa-mir-3189, hsa-mir-3192, hsa-mir-3198-2, hsa-mir-320a, hsa-mir-3607, hsa-mir-3614, hsa-mir-3646, hsa-mir-3651, hsa-mir-3652, hsa-mir-3654, hsa-mir-3662, hsa-mir-3680-1, hsa-mir-378j, hsa-mir-3939, hsa-mir-3942, hsa-mir-423, hsa-mir-4263, hsa-mir-4315-1, hsa-mir-4315-2, hsa-mir-4422, hsa-mir-4434, hsa-mir-4438,
hsa-mir-4448, hsa-mir-4449, hsa-mir-4453, hsa-mir-4470, hsa-mir-4503, hsa-mir-4504, hsa-mir-4511, hsa-mir-4512, hsa-mir-4639, hsa-mir-4642, hsa-mir-4644, hsa-mir-4657, hsa-mir-4676, hsa-mir-4706, hsa-mir-4707, hsa-mir-4720, hsa-mir-4721, hsa-mir-4727, hsa-mir-4738, hsa-mir-4744, hsa-mir-4771-2, hsa-mir-4774, hsa-mir-4779, hsa-mir-4782, hsa-mir-4786,
hsa-mir-4804, hsa-mir-484, hsa-mir-491, hsa-mir-499a, hsa-mir-5000, hsa-mir-5001, hsa-mir-5009, hsa-mir-5089, hsa-mir-5091, hsa-mir-5094, hsa-mir-548ar, hsa-mir-548bb, hsa-mir-548o-2, hsa-mir-550a-1, hsa-mir-550a-2, hsa-mir-553, hsa-mir-558, hsa-mir-5588, hsa-mir-562, hsa-mir-567, hsa-mir-5697, hsa-mir-578, hsa-mir-579, hsa-mir-580, hsa-mir-586,
hsa-mir-588, hsa-mir-591, hsa-mir-6070, hsa-mir-6079, hsa-mir-609, hsa-mir-6125, hsa-mir-624, hsa-mir-625, hsa-mir-627, hsa-mir-630, hsa-mir-636, hsa-mir-640, hsa-mir-644a, hsa-mir-6511b-2, hsa-mir-6512, hsa-mir-6514, hsa-mir-6516, hsa-mir-664a, hsa-mir-6739, hsa-mir-6752, hsa-mir-6759, hsa-mir-6766, hsa-mir-6780a, hsa-mir-6781, hsa-mir-6812,
hsa-mir-6832, hsa-mir-6837, hsa-mir-6843, hsa-mir-6844, hsa-mir-6856, hsa-mir-6859-3, hsa-mir-6862-1, hsa-mir-6862-2, hsa-mir-6866, hsa-mir-6877, hsa-mir-7111, hsa-mir-761, hsa-mir-762, hsa-mir-7851, hsa-mir-877, hsa-mir-933
